detection of molecule of bacterial origin
Canis lupus familiaris, Gene Ontology annotations

The series of events in which a stimulus from a molecule of bacterial origin is received and converted into a molecular signal.

Identifier: GO:0032490
Synonyms: detection of bacteria associated molecule; detection of bacterial associated molecule; detection of bacterium associated molecule
Parent terms: is a response to molecule of bacterial origin; is a detection of chemical stimulus; is a detection of external biotic stimulus
Child terms with annotated genes: detection of lipopolysaccharide (3); detection of peptidoglycan (1); detection of bacterial lipoprotein (1)
Aspect: biological process
Evidence codes: IEA electronic annotation

Genes annotated directly (2):
- LBP (lipopolysaccharide binding protein): involved in, IEA
- TLR9 (toll like receptor 9): involved in, IEA

Further genes annotated to more specific terms (5):
- NOD2 (nucleotide binding oligomerization domain containing 2)
- LY96 (lymphocyte antigen 96)
- NR4A1 (nuclear receptor subfamily 4 group A member 1)
- TLR4 (toll like receptor 4)
- SSC5D (scavenger receptor cysteine rich family member with 5 domains)
